# ksrp

Organism: Homo sapiens
Source: Harmonizome dataset GeneRIF Biological Term Annotations
Set type: biological term
Association: gene-biological term associations from literature-supported statements describing functions of genes
Measurement: association by literature curation

Genes (12):
- ADAMTS13 (ADAM metallopeptidase with thrombospondin type 1 motif 13)
- ATP2C1 (ATPase secretory pathway Ca2+ transporting 1)
- CXCL8 (C-X-C motif chemokine ligand 8)
- DDX1 (DEAD-box helicase 1)
- HNRNPA1 (heterogeneous nuclear ribonucleoprotein A1)
- KHSRP (KH-type splicing regulatory protein)
- LDLR (low density lipoprotein receptor)
- MIRLET7A1 (microRNA let-7a-1)
- PTH (parathyroid hormone)
- RACK1 (receptor for activated C kinase 1)
- SCPEP1 (serine carboxypeptidase 1)
- TIAL1 (TIA1 cytotoxic granule associated RNA binding protein like 1)
